myoblast migration (GO:0051451)
Drosophila melanogaster, FlyEnrichr library GO Biological Process GeneRIF

Set type: genes linked to the term through PubMed papers that mention both

Genes (18):
- Mmp2 (Matrix metalloproteinase 2)
- mbc (myoblast city)
- Grip (Glutamate receptor interacting protein)
- mys (myospheroid)
- HLH54F (HLH54F)
- WASp (WASp)
- Mmp1 (Matrix metalloproteinase 1)
- SCAR (SCAR)
- Ced-12 (Ced-12)
- kon (kon-tiki)
- pyr (pyramus)
- Tl (Toll)
- rols (rolling pebbles)
- hkb (huckebein)
- ths (thisbe)
- msk (moleskin)
- betaTub85D (beta-Tubulin at 85D)
- scb (scab)
